GO term: beta-N-acetylglucosaminidase activity
Species: Canis lupus familiaris
Database: Gene Ontology annotations
Description: Catalysis of the hydrolysis of terminal non-reducing N-acetyl-D-glucosamine residues in N-acetyl-beta-D-glucosaminides.
Identifier: GO:0016231
Parent terms: is a beta-N-acetylhexosaminidase activity
Aspect: molecular function
Evidence codes: IEA electronic annotation

Genes annotated directly (1):
- OGA (O-GlcNAcase): enables, IEA
